ZNF337 (Homo sapiens): relations recorded in curated interaction databases

ZNF337 interacts with ATP5F1C (IntAct/HPRD) [PMID 16169070]; BCAR1 (BioGRID) [PMID 33001583]; CALCOCO2 (IntAct/BioGRID) [PMID 25416956]; CCDC125 (IntAct/BioGRID) [PMID 32296183]; CCDC85B (IntAct/BioGRID/HPRD) [PMID 16189514]; COMMD3 (IntAct/BioGRID/HPRD) [PMID 16169070]; CUL3 (BioGRID) [PMID 35563538]; GNMT (IntAct/BioGRID) [PMID 32296183]; HMBOX1 (IntAct/BioGRID) [PMID 25416956]; KRT40 (IntAct/BioGRID) [PMID 25416956]; KRTAP10-7 (IntAct/BioGRID) [PMID 25416956]; MRFAP1L1 (BioGRID) [PMID 33961781]; MTUS2 (IntAct/BioGRID) [PMID 25416956]; PTGER4 (IntAct/BioGRID) [PMID 28298427]; RPGRIP1 (IntAct/BioGRID) [PMID 25416956]; ZNF460 (BioGRID) [PMID 33961781].